Transcription factor: KLF10 (KLF transcription factor 10)
Species: Homo sapiens
Database: ChEA3 tissue library, heart
Content: genes co-expressed with the factor in samples of this tissue

Co-expressed genes (300):
POU6F1 TRIP10 RNF122 ELL MAP3K3 IRF1 PPP1R15A MCL1 SECTM1 ITPRIP NUB1 UBN1 NDRG1 ILKAP MOB3C MAP3K10 NFKB2 STX4 TFIP11 IPPK IRF7 TSPYL2 TBC1D22B YBX3 BCL3
ATG16L1 RP11-343C2.11 FXR2 FAM219A KAT5 NFKB1 RAD23A KLC1 DHRS12 OPTN ARPC5L BAG3 MAP3K14 MKNK2 WDR45 RIN3 TRIM21 SBNO2 MAT2B FOSL2 AIFM2 RMC1 NFKBIA PTPN12 AKAP8
MAPKAPK2 ACOT9 ROBO3 LATS2 MYC BECN1 PDE4A DNAJA3 URGCP JMJD6 CCDC47 BMAL1 PHF2 APOL3 IFRD2 CSRNP1 BAIAP2 CEBPB RNF130 UBE2F LRP5L ACADVL EIF1 UBE2M IFT46
CLASRP FLT3LG SIRT2 ETS2 SUPV3L1 NPLOC4 NDEL1 AUP1 RFX2 PYCR2 MUL1 ATF3 ANKRD27 SYVN1 ABCF2 RNF167 PQBP1 MSL3 MARK2 UBAP1 XBP1 ADCY3 IL15RA SERPINB1 CCDC159
MBD2 DDRGK1 SCML1 SPSB1 POLR3E ZFYVE21 SERTAD1 DAZAP1 GID4 IKBKB MAGOH DDX24 CDC42EP4 SETD3 GRB10 C11orf68 MAP2K3 TRIM26 USP36 RASSF1 RHBDF2 NSMAF RFX1 RAB3IL1 ARAF
RALGDS RTF2 THBD CEACAM19 CD55 CTNNBL1 CPQ MLXIP INTS9 ARHGAP9 ANXA11 TMEM43 ABCG1 MEF2D BCL6 PPP6R2 TRIM63 HEXIM2 PSAP MAFK ARRDC4 ALKBH3 CNRIP1 ARHGEF7 ZNF34
ASCC2 RABGEF1 PACSIN2 JADE2 CXCL3 JOSD1 CCDC124 MRPS15 MTMR14 SLC37A1 TDRD7 HTATIP2 SRXN1 NOP16 ZNF213 CCDC9 NADK BLVRA RRP12 MFGE8 ARHGEF37 MTRR ZNF576 CD81 SLC15A3
ARL8A MRPS10 RELA GET3 ADCK2 MAFF GSK3A CWC25 IPO13 FBXO42 CYREN FBXO31 CH25H KLF4 LSM14B TMEM255B TICAM1 PPP2CB IMP4 RMDN3 CDC37 PNPO GOSR2 PPAN DUSP8
FOSL1 IFT54 KLHDC4 NR1D1 TSNARE1 RNFT1 PITPNM1 IL15 DNAH17 SH2B3 ZFP36 IL6R CYTH1 CC2D1B PPP1R12C INPP1 PARP6 TBC1D17 LONRF3 PSMB7 YWHAG MBD1 PPP3CB WDR25 SGF29
GRB2 TEP1 SPTBN4 SOCS3 CRACR2A RAD51C CXCL2 CRACDL RNF135 TFB2M ADAM15 PHF1 UBC CCDC22 ZNF263 PIM3 EPAS1 TTC38 VAMP4 DNAJA2 CTSF PRDX5 SNX15 SLC35F6 WDR4
SLC49A3 VTI1B TXNIP TNIP2 ARHGEF10 ATN1 PITPNM2 CCDC61 SUSD6 CYTH3 NOM1 SLC25A28 MID1IP1 EIF2B4 ZBTB17 ATF4 CEBPG DNAJB6 SLC43A3 ELF1 SYBU TIMM44 BCL2L2 TRMT2B PSEN2
DHX37 SCAMP3 SYTL3 MTM1 PRKD2 MRPL53 FEZ2 DOCK6 ZNF777 TMEM140 C2CD2L MPV17 SNCG UBE3C TRIT1 NOP10 MARCHF5 NOP9 GDI1 DCPS TLE5 DGKD TFPT GATA2 VPS26A
